# intrinsic apoptotic signaling pathway in response to nitrosative stress

Organism: Mus musculus
Source: Gene Ontology annotations
Aspect: biological process
Evidence codes: IDA direct assay

The series of molecular signals in which an intracellular signal is conveyed to trigger the apoptotic death of a cell. The pathway is induced in response to nitrosative stress; a state often resulting from exposure to high levels of nitric oxide (NO) or the highly reactive oxidant peroxynitrite, which is produced following interaction of NO with superoxide anions.

Genes annotated directly (1):
- Ddit3 (DNA-damage inducible transcript 3): involved in, IDA PMID:14752510

Identifier: GO:1990442
Synonyms: nitrosative stress-induced intrinsic apoptotic signaling pathway
Parent terms: is a cellular response to nitrosative stress; is a intrinsic apoptotic signaling pathway
